DisGeNET Gene-Disease Associations
Organism: Homo sapiens
Source: Harmonizome
Gene-disease associations sourced from curated repositories, GWAS catalogues, animal models and the scientific literature

Ventricular Aneurysm: SMUG1
  A localized outpouching of ventricular cavity that is generally associated with dyskinesia and paradoxical expansion during systole. (Human Phenotype Ontology, HP_0006698)
Congenital Obstructive Hydrocephalus: DUSP16
Light Fixation Seizure Syndrome: AICDA, CD40, CD40LG
Cutaneous Mucormycosis: CARD9
Capillary Fragility: POMC, TSHR
Chronic Visceral Pain: ADCY1, CRH, TRPV1
Abnormality Of Ulnar Metaphysis: COL2A1, MMP13, MMP9
Primary Bone Lymphoma: SMUG1
Splenic Infarction: CSF3
Acquired Angioedema: ACE, AGT, KNG1, SERPING1
  Acquired angioedema (AAE) is characterized by the occurrence of transitory and recurrent subcutaneous and/or submucosal edemas resulting in swelling and/or abdominal pain due to an acquired C1 inhibitor (C1-INH) deficiency. (Orphanet Rare Disease Ontology, Orphanet_91385)
Sle Glomerulonephritis Syndrome: IFNG
Greig Cephalopolysyndactyly Syndrome, Severe: GLI3
Infected Cyst: AKT1, TLR2
Peripheral Cone Dystrophy: POC1B
Patent Ductus Venosus: PPARG
  failure of the embryonic connection between the portal vein and inferior vena cava formed by the left umbilical vein (that allows oxygenated blood to bypass the developing liver) to close in adults (Mammalian Phenotype Ontology, MP_0004004)
Remitting Seronegative Symmetrical Synovitis With Pitting Oedema Syndrome: CRP, DPP4, MMP3, VEGFA
Mullerian Inhibiting Factor Deficiency: AMH
Paravenous Chorioretinal Atrophy: CRB1
Neurogenic Pulmonary Edema: IFNG, IL10
Ossifying Renal Tumor Of Infancy: CDC42EP4, CEP135
Mixed Delirium: CALM1, CALM2, CALM3, CAMKMT, KRIT1
Chronic Lymphocytic Leukaemia Transformation: LRP4
Sclerosing Polycystic Adenosis: AR
Transitory Tachypnea Of Newborn: MBL2, PRPH2, PTGS2, TST, TTN
Chronic Gingivostomatitis: TP53
Abnormal Flash Visual Evoked Potentials: ATXN1, GALC
  Anomaly of the visual evoked potentials elicited by a flash stimulus, generally a flash of light subtending an angle of at least 20 degrees of the visual field and presented in a dimly lit room. (Human Phenotype Ontology, HP_0007928)
Plagiocephaly, Nonsynostotic: FGFR2, FGFR3
Colon Neuroendocrine Tumor G1: DLD
Mechanical Phlebitis: TNF
Inborn Aminoaciduria: SLC7A7
